TG(24:0/22:2(13Z,16Z)/18:4(6Z,9Z,12Z,15Z))
Homo sapiens, Harmonizome dataset HMDB Metabolites of Enzymes

Link: http://www.hmdb.ca/metabolites/HMDB47503
Set type: metabolite
Association: protein-metabolite associations by manual literature curation
Measurement: association by literature curation

Genes (34):
- MOGAT3 (monoacylglycerol O-acyltransferase 3)
- MTTP (microsomal triglyceride transfer protein)
- CES1 (carboxylesterase 1)
- APOE (apolipoprotein E)
- SLC27A1 (solute carrier family 27 member 1)
- LIPE (lipase E, hormone sensitive type)
- CPT1B (carnitine palmitoyltransferase 1B)
- LIPG (lipase G, endothelial type)
- PNLIP (pancreatic lipase)
- APOA4 (apolipoprotein A4)
- PNPLA3 (patatin like domain 3, 1-acylglycerol-3-phosphate O-acyltransferase)
- PNLIPRP1 (pancreatic lipase related protein 1)
- PNPLA4 (patatin like domain 4, phospholipase and triacylglycerol lipase)
- CETP (cholesteryl ester transfer protein)
- APOB (apolipoprotein B)
- APOA5 (apolipoprotein A5)
- PNLIPRP2 (pancreatic lipase related protein 2 (gene/pseudogene))
- MGLL (monoglyceride lipase)
- CPT2 (carnitine palmitoyltransferase 2)
- LPL (lipoprotein lipase)
- LIPC (lipase C, hepatic type)
- MOGAT2 (monoacylglycerol O-acyltransferase 2)
- APOA1 (apolipoprotein A1)
- CPT1A (carnitine palmitoyltransferase 1A)
- LIPA (lipase A, lysosomal acid type)
- DGAT2 (diacylglycerol O-acyltransferase 2)
- CEL (carboxyl ester lipase)
- LIPF (lipase F, gastric type)
- CD36 (CD36 molecule (CD36 blood group))
- DGAT1 (diacylglycerol O-acyltransferase 1)
- APOC3 (apolipoprotein C3)
- P4HB (prolyl 4-hydroxylase subunit beta)
- MOGAT1 (monoacylglycerol O-acyltransferase 1)
- PLB1 (phospholipase B1)
